# RNA polymerase II transcription regulator complex

Organism: Xenopus tropicalis
Source: Gene Ontology annotations
Aspect: cellular component
Evidence codes: IBA biological aspect of ancestor; IEA electronic annotation

A transcription factor complex that acts at a regulatory region of a gene transcribed by RNA polymerase II.

Genes annotated directly (1):
- gtf2f2 (general transcription factor IIF subunit 2): part of, IEA

Genes annotated directly: part of, IBA (45):
- ppara (peroxisome proliferator activated receptor alpha)
- pou1f1 (POU class 1 homeobox 1)
- nr5a2 (nuclear receptor subfamily 5 group A member 2)
- e2f7 (E2F transcription factor 7)
- nr5a1 (nuclear receptor subfamily 5 group A member 1)
- pou4f3 (POU class 4 homeobox 3)
- myog (myogenin)
- e2f3 (E2F transcription factor 3)
- pou3f1 (POU class 3 homeobox 1)
- e2f5 (E2F transcription factor 5)
- pou4f1 (POU class 4 homeobox 1)
- stat4 (signal transducer and activator of transcription 4)
- stat6 (signal transducer and activator of transcription 6)
- myf6 (myogenic factor 6)
- pou5f3.2 (POU class 5 homeobox 3, gene 2)
- thrb (thyroid hormone receptor, beta)
- pou2f2 (POU class 2 homeobox 2)
- pou4f2 (POU class 4 homeobox 2)
- nr1h2 (nuclear receptor subfamily 1 group H member 2)
- pou6f1 (POU class 6 homeobox 1)
- nr1h5 (nuclear receptor subfamily 1, group H, member 5)
- e2f6 (E2F transcription factor 6)
- pou3f2 (POU class 3 homeobox 2)
- stat3 (signal transducer and activator of transcription 3 gene 1)
- myod1 (myogenic differentiation 1)
- pparg (peroxisome proliferator activated receptor gamma)
- thra (thyroid hormone receptor alpha)
- ppard (peroxisome proliferator activated receptor delta)
- pou6f2 (POU class 6 homeobox 2)
- nr1h4 (nuclear receptor subfamily 1 group H member 4)
- rxrb (retinoid X receptor beta)
- rxrg (retinoid X receptor gamma)
- pou3f3 (POU class 3 homeobox 3)
- stat3.2 (signal transducer and activator of transcription 3, gene 2)
- pou5f3 (POU class 5 homeobox 3, gene 1)
- max (MYC associated factor X)
- stat5b (signal transducer and activator of transcription 5B)
- pou2f3 (POU class 2 homeobox 3)
- rxra (retinoid X receptor alpha)
- pou5f3.3 (POU class 5 homeobox 3, gene 3)
- e2f4 (E2F transcription factor 4)
- pou2f1 (POU class 2 homeobox 1)
- pou4f4 (POU class 4 homeobox 4)
- e2f8 (E2F transcription factor 8)
- myf5 (myogenic factor 5)

Further genes annotated to more specific terms (76):
- atf1 (activating transcription factor 1)
- atf4 (activating transcription factor 4)
- bcl9 (BCL9 transcription coactivator)
- bcl9l (B cell CLL/lymphoma 9 like)
- cbfb (core-binding factor subunit beta)
- ccnh (cyclin H)
- cdk7 (cyclin-dependent kinase 7)
- clock (clock circadian regulator)
- creb1 (cAMP responsive element binding protein 1)
- ddit3 (DNA damage inducible transcript 3)
- e2f1 (E2F transcription factor 1)
- ercc3 (excision repair cross-complementation group 3)
- foxh1 (forkhead box H1)
- gtf2a1 (general transcription factor IIA 1)
- gtf2a1l (general transcription factor IIA 1-like)
- gtf2a2 (general transcription factor IIA 2)
- gtf2e1 (general transcription factor IIE subunit 1)
- gtf2e1.2 (general transcription factor IIE, polypeptide 1, alpha 56kDa, gene 2)
- gtf2e2 (general transcription factor IIE subunit 2)
- gtf2f1 (general transcription factor IIF subunit 1)
- gtf2h1 (general transcription factor IIH subunit 1)
- gtf2h2 (general transcription factor IIH subunit 2)
- gtf2h3 (general transcription factor IIH subunit 3)
- gtf2h4 (general transcription factor IIH subunit 4)
- gtf2h5 (general transcription factor IIH subunit 5)
- lef1 (lymphoid enhancer binding factor 1)
- LOC101730723 (forkhead activin signal transducer 3-like)
- med14 (mediator complex subunit 14)
- med15 (mediator complex subunit 15)
- med17 (mediator complex subunit 17)
- med18 (mediator complex subunit 18)
- med26 (mediator complex subunit 26)
- med4 (mediator complex subunit 4)
- med6 (mediator complex subunit 6)
- med8 (mediator complex subunit 8)
- mnat1 (MNAT1, CDK activating kinase assembly factor)
- myc (MYC proto-oncogene, bHLH transcription factor)
- nfya (nuclear transcription factor Y subunit alpha)
- nfyb (nuclear transcription factor Y subunit beta)
- nfyc (nuclear transcription factor Y subunit gamma)
- npas2 (neuronal PAS domain protein 2)
- pasd1 (PAS domain containing 1)
- rb1 (retinoblastoma 1)
- runx1 (RUNX family transcription factor 1)
- smad1 (SMAD family member 1)
- smad10 (SMAD family member 10)
- smad2 (SMAD family member 2)
- smad3 (SMAD family member 3)
- smad4 (SMAD family member 4)
- smad6 (SMAD family member 6)
- smad6.2 (SMAD family member 6, gene 2)
- smad7 (SMAD family member 7)
- smad9 (SMAD family member 9)
- stat1 (signal transducer and activator of transcription 1)
- stat2 (signal transducer and activator of transcription 2)
- taf1 (TATA-box binding protein associated factor 1)
- taf10 (TATA-box binding protein associated factor 10)
- taf11 (TATA-box binding protein associated factor 11)
- taf12 (TATA-box binding protein associated factor 12)
- taf13 (TATA-box binding protein associated factor 13)
- taf2 (TATA-box binding protein associated factor 2)
- taf3 (TATA-box binding protein associated factor 3)
- taf4 (TATA-box binding protein associated factor 4)
- taf4b (TATA-box binding protein associated factor 4b)
- taf5 (TATA-box binding protein associated factor 5)
- taf5l (TATA-box binding protein associated factor 5 like)
- taf6 (TATA-box binding protein associated factor 6)
- taf6l (TATA-box binding protein associated factor 6 like)
- taf7L (TATA-box binding protein associated factor 7 like)
- taf8 (TATA-box binding protein associated factor 8)
- taf9b (TATA-box binding protein associated factor 9b)
- tbp (TATA-box binding protein)
- tcf7 (transcription factor 7)
- tcf7l1 (transcription factor 7 like 1)
- tcf7l2 (transcription factor 7 like 2)
- vegfd (vascular endothelial growth factor D)

Identifier: GO:0090575
Parent terms: is a transcription regulator complex; is a nuclear protein-containing complex
Child terms with annotated genes: transcription factor TFIIH core complex (5); transcription factor TFIID complex (16); transcription factor TFIIA complex (3); transcription factor TFIIE complex (3); transcription factor TFIIF complex (2); transcription factor TFIIH holo complex (9); core-binding factor complex (2); CCAAT-binding factor complex (3); activin responsive factor complex (3); transcription factor TFTC complex (1); Rb-E2F complex (2); CHOP-C/EBP complex (1); ISGF3 complex (2); core mediator complex (8); transcription factor TFIIK complex (2); heteromeric SMAD protein complex (9); Myc-Max complex (1); CLOCK-BMAL transcription complex (3); ATF4-CREB1 transcription factor complex (3); ATF1-ATF4 transcription factor complex (1); CHOP-ATF4 complex (1); beta-catenin-TCF complex (6)
